PRDM14
Homo sapiens, Harmonizome dataset ChEA Transcription Factor Targets

PR domain containing 14. This gene encodes a member of the PRDI-BF1 and RIZ homology domain containing (PRDM) family of transcriptional regulators. The encoded protein may possess histone methyltransferase activity and plays a critical role in cell pluripotency by suppressing the expression of differentiation marker genes. Expression of this gene may play a role in breast cancer. [provided by RefSeq, Dec 2011] (NCBI Entrez Gene Database, 63978)

Link: http://www.ncbi.nlm.nih.gov/gene/63978
Set type: transcription factor
Association: target gene-transcription factor associations from low-throughput or high-throughput transcription factor functional studies
Measurement: association by data aggregation

Genes (1785):
RAPGEF4, TMEM131, FRK, TNIP3, INIP, EXT1, LDHD, KCNJ2, RRAGD, VANGL1, SMAD6, PDCL2, ANKRD6, FAM169A, PRDM16, PIRT, PRDM1, FOXO3, PIM1, GSR, HDGF, SERP2, NDRG2, MRPL52, NECTIN3,
TRIP4, FLVCR2, DYRK3, TMEM220, RYR1, FNBP1, STON2, LPP, CHD9, GALNT9, IFNAR2, NOL9, HDAC8, LRPAP1, WDR7, RASSF1, PPP6C, FANCL, SBK1, ABR, TIPIN, GPT2, MLANA, GJD3, SOX4,
INO80C, ZNF526, SLC30A1, LAMTOR1, ARID1B, TMC5, CTDSPL, KLK10, ZFAND5, HCN4, SKOR2, PRUNE2, RASSF3, ATP6V0A1, TGIF1, MIR99B, FUNDC1, VDAC1, AGTRAP, CTBP2, BARX2, DNAJC6, ARHGAP21, OR7G3, ACP5,
YBX3, LRRIQ4, GALR1, FITM2, BEND3, GNB4, MRPS27, SOD2, YARS2, TSHZ2, YWHAZ, RPA1, POU5F1, FOXP4, RNF24, ATP5IF1, SLC23A2, DAB2IP, SVEP1, ST13, RPS13, POLR2J, CSPG5, CAMK1D, DKK3,
SASH1, MSGN1, PEPD, NOVA2, TAF5L, CD109, HSD17B3, SLC44A1, GART, ELK3, TMED1, LAPTM5, DPEP3, PRPF18, EDN2, NGFR, UBE2Q1, NIPA2, ZBTB7B, UPP1, TXNRD1, SPIRE2, ZC2HC1A, ZMYM3, MAGEA10,
KIRREL1, AOX1, ARL6IP5, DCAF12, ARID3A, RHOU, MMP20, ABCG1, RAB6B, SNAI1, MIR128-2, DARS1, SLC2A3, GSC, HSPB8, GRSF1, PDCD6IP, RNF19A, OSR2, CDK5RAP2, YTHDF2, MSX2, CFDP1, OPLAH, EYA2,
ROR2, KIAA2013, NLGN1, RAB1A, SYNGR1, NUDT3, ADGRA2, TMSB4X, PPM1A, HRH2, MPHOSPH6, DNAJC14, TRPC4AP, POLR1D, STK25, ZSCAN2, KATNAL1, ASS1, GRXCR2, RAC2, SMS, BAMBI, RCHY1, BOC, VWF,
BBS9, NSUN7, CSGALNACT1, DNMBP, SLC37A1, SH3BP4, NTN1, XKR5, STX2, UPK3B, CIDEA, PREP, PLS3, PECAM1, PTGR2, CCNC, SALL1, BEX3, STARD8, ADAM18, SEZ6, LAS1L, ADORA3, ABHD5, BNIP1,
TCF12, GJB4, LDOC1, TBX3, PRTG, STAG2, LBX1, BUB1B, AKAP1, SMIM23, SEPTIN9, STK40, PLTP, LIN28A, ISG20, HCK, RPS14, KLHL5, CREB1, DMRTA2, FGR, SMARCC2, RHOF, SLC8B1, RPN1,
MRPS33, DIRAS2, ERI3, DLC1, IRX5, ZBTB45, SNX14, EMC8, SGCA, TUBB3, PRDM14, HDGFL1, LUZP1, CYTH1, NDUFA10, UHRF1, PARD3, RASGRP2, PIP5K1C, PROSER2, MRPS12, PLXDC1, NFATC4, DCLK2, SLC16A7,
CISH, SMIM15, FADD, DUSP16, CLMN, SNORD11, AMOTL2, SHTN1, MED13L, AHDC1, RYBP, SPRED1, MYO10, CSNK1E, ETL4, NIPSNAP3B, KLHL8, GET4, PLA2G4D, OAS1, ZNF423, NFE2, UGCG, RPL39, NOS1AP,
HBP1, LGTN, ARRDC3, PPP4R3A, TNFRSF13C, HOXB1, ZIC3, CDK19, SRSF3, MRPS23, PACRG, MTR, RPS21, HGF, LRP1B, ZFP64, DRD3, ALDH2, HOXA1, LY96, INSL3, PSD2, FOXO1, ARRDC5, SMYD3,
SLC25A1, STRA6, PAX8, GPR37L1, SCD, TMEFF2, SIPA1L2, IL6ST, NINJ2, SIX2, ADGRA1, LDHA, SPRED3, ITGA5, ATG7, ARHGAP23, IZUMO1R, ADAMTS9, SASH3, IFT81, WAC, EIF1, PORCN, RHPN2, ARID1A,
LCP2, OPN1MW, FNDC7, TESC, RABGGTA, JAKMIP1, CHD2, CHORDC1, DCUN1D3, PTOV1, CAPNS1, TAPT1, SLC7A5, PIR, ALDH3A2, GABRG3, ARHGEF2, PLEKHG2, DENND2A, CTNND1, APOD, SYT2, POMGNT2, KLF3, VCAN,
CDC42EP4, RBM15, FOXH1, EIF4E1B, TP73, SESN3, NPEPL1, CCDC40, ARMC1, KRCC1, C1QL4, OTUD7B, PVT1, LMTK2, CA2, LIFR, TM6SF1, NDRG4, SP3, CGA, LLGL2, COX4I1, ZNF502, ILDR1, FER,
CHMP2B, STMN2, PPP1R1A, HSD17B13, KANSL1, PML, ANAPC10, TTC29, CRMP1, SLCO6A1, TNFRSF21, POU2F3, AMPH, CXXC5, PTP4A3, SHISAL2A, NACC2, BNC2, LYRM2, COQ8B, HERC4, GFI1B, CASQ2, PTPN3, CBFA2T3,
MYADML2, RPS3A, BRD1, PRKAR2A, MRPL12, PMPCB, SOCS2, ZNF616, MORC1, XRN2, RBFOX2, TBX2, FAM174B, RAB4A, RPS19, DCTN2, NMUR1, NTMT1, SPARC, RPN2, KANK4, ABHD11, IGSF21, POU1F1, CMAHP,
CDC20, SIK1, CRIP1, TIMP1, PPP1R9A, FRRS1L, FBXO27, ZNF516, ADAR, SLC25A14, NAV1, CMIP, NDUFV3, FXYD6, PDE8A, SLC22A12, LIMK1, TTYH1, ONECUT3, SHQ1, CLVS2, B3GNT7, EEF1AKMT1, SLC35F3, ZNF274,
LEF1, PMS1, MOAP1, CCN6, ADGRE5, PAWR, CHMP1B, OPA1, DYSF, USP5, PRX, WDFY3, USP28, MLLT6, ITFG2, NFKB1, MIR568, GRAMD1A, IGF2BP2, ENC1, HOXB13, KLHL36, UCKL1-AS1, PJA1, RRAGC,
WWC1, CRP, TDRD5, SLTM, NETO2, CBX7, AKAP12, HUNK, NOG, SOX2-OT, KLHL15, DNMT3B, NSD1, SLC35F2, ARL3, TRIM24, HUS1, MPHOSPH9, PECR, FRMD5, GATA1, GATA4, NFE2L2, ID3, SERTAD2,
NPS, VEGFA, UCP3, ANXA11, SIK3, MCU, LRIG1, PHOX2B, HELLS, GRB10, CPNE2, RABIF, FBXO36, SOX13, CCDC62, SCMH1, SHC1, SLC25A5, SLCO2A1, DLEU7, QRSL1, CDH1, ERBIN, SLC26A11, CLASP1,
IRX3, KCNC2, SNTB2, FAM110A, EEF2K, SMAD7, OR5M9, MGAT5B, MIR103A1, LRRN3, GLUD1, NMNAT2, CLTB, TDRD3, MYO1E, LOC101928991, CAMK2N1, FZD7, TENM2, TMEM79, MPIG6B, DNAAF6, RBPMS2, TRH, CD47,
MYL11, DNMT3A, NFIB, MARK3, KLF9, ABCB8, RAI1, WNT8A, OSBPL11, TTLL3, LRFN1, GTSF1, PCDHGA12, GPD2, INSYN2A, STON1, SRSF9, SSH1, DHX35, ADGRD1, DENND6B, TFE3, COMMD7, CLIC5, SPG7,
EEA1, SCAMP5, CDC50B, TCF25, ABCC4, CIBAR2, DNMT3L, CPZ, SKAP2, ANXA5, BTG1, PANK3, UBL3, KTN1, DOK5, OXGR1, DMTN, FSCN1, IGFBP3, FZD8, MDFIC, MAP1B, ACP3, SCEL, TBC1D9,
FXN, MLEC, TLR1, NUDCD3, TLR5, NARS2, HSPA8, DNAJB1, NTPCR, VTI1A, CREB3L3, ZC3H10, EPS8, KDR, MYCL, ADGRL1, RRP1, BICRA, KRAS, HYAL1, EIF4G3, GRAMD2B, GPR162, AKAP8, KCNJ8,
GALNT17, CAND1, ASIC1, HM13, SLC1A4, BDKRB2, DOCK9, ANKRD63, BPNT1, TP53RK, NCAPH, BCL9L, GNA14, AMD1P2, OPRD1, RLIM, ZNF335, NOTCH1, RHOA, SIX3, FGFBP1, ERCC4, TOB1, MAP3K2, SHISAL1,
SLC60A2, DLGAP3, C1orf21, ANKMY2, BST2, C9orf50, CCN1, ZNF184, ADPRH, FAM43B, NPTX2, DUSP6, ZDBF2, SRL, UBXN7, CACNA1B, RNF44, SLC35E4, INTS3, CLDN10, FGD2, TCF7L1, ARHGAP36, WNT5B, NINL,
FLRT3, PSTPIP1, EML1, KLF10, FAM53A, PGA5, FLOT1, TICRR, IRGQ, MIR145, CAND2, CA13, STRN, SYT13, NCKAP5, ABTB3, CHST8, CCNE1, SLC25A36, RAB12, APOH, ANAPC16, STK17B, PCMTD1, EPOP,
RUNDC3A, LRRC9, MTHFD1L, DTX2, HMGB3, PPP1R14A, C9orf152, ATG9A, MAPKAP1, MTM1, RBM28, AMACR, GULP1, CEP78, ERGIC1, IDO1, CYP26B1, HAPSTR1, COMMD3, FAM199X, P2RY1, DET1, TNP1, ISG15, PCNX1,
HSPG2, DCDC2, RPS6KA1, CDCA7, RIC8B, CDX4, AQP11, FRMD4B, ASAP2, ZCCHC13, NFAT5, TAF8, CLDN4, MMP9, PAK4, NAGS, LARP4, ARID5B, CEP55, OGT, ENO2, SRP9, SMARCD1, CNEP1R1, EPAS1,
BARHL1, CSMD3, FNIP2, BCL3, MGMT, USP2, USP26, MIR761, RIN1, CDC14B, ETV5, NAXD, OR7A17, PSME4, NALF1, RDH14, RNF220, SLC10A7, MAP3K21, XRCC4, LGALS8, PRICKLE2, NSF, JMJD1C, LEKR1,
GPR39, EEF1A2, GNE, LENEP, TRAK1, SRGN, FGF21, THAP12, NHSL2, CIPC, SPINT1, ATG14, UQCRB, PIAS1, KIAA1328, SHB, ADGRL2, CUBN, PIEZO1, IL34, HOOK3, PTMS, HPS3, SDC4, SEPTIN4,
PTPDC1, AQP2, MDGA1, NUP155, PIK3C2B, HS3ST3B1, MYC, SFR1, PRICKLE1, DLG1, ABRA, ITGA6, DUSP29, NPPC, UNC5CL, MAP3K7, NSUN5, BCAS2, MAPK13, BBS1, NFU1, POLR2M, XBP1, CLNK, INSC,
ITSN1, TIMP3, GADL1, ARL4C, NAF1, CRY2, AFF1, ARHGAP26, SOX11, ADAMTSL4, GGNBP2, CDK17, CD2, UTRN, HECW1, TM9SF4, DUSP12, DBX1, SNORD88A, CLINT1, CTCFL, SGK1, PKP4, IPO8, TMOD2,
CERS6, PCDH7, PTPN13, MATN2, STAT6, CAMSAP2, ADGRB2, ALDH18A1, UBE4B, OR2H2, ETV4, HSPB3, NLE1, BHLHE40, TEAD1, GTF3A, NPL, LMO1, VILL, GADD45A, SEC14L1, MDFI, ZC3H12A, SULF1, ANKRD2,
PIK3IP1, NFE2L3, GALNTL6, PMP22, KIZ, RREB1, PPRC1, SLC9A9, INPP4A, LYRM9, ACKR4, SPESP1, CCDC28A, PITPNM2, CYB5R1, WHRN, KLF5, PUM1, AEBP2, SENP2, HEXIM1, CRAT, ARHGEF11, RAB5A, CUL3,
SEMA4F, SAYSD1, FN1, TATDN2, SEPTIN11, EIF4E2, SLC16A9, RGMA, CCDC162P, TEX35, SIRT5, EPHA4, TRMT1, GLRX5, WNT9A, ST3GAL4, NTRK3, TERF2IP, MAP10, ADNP2, FBXL18, GRIK3, PSMF1, GSX2, RBFA,
PTPN14, COL14A1, MYH10, NDN, PLCXD1, LACTB2, MED12, COL18A1, F13B, ARFGEF3, TAC4, IGF2BP1, SDHAF4, PDGFRA, KCNS2, PARP16, C2CD2L, OGDHL, MRPL51, SLC9A5, ANKRD35, UGT2B10, CSRP2, MTOR, SLC7A7,
EFR3A, CHST3, FOXN3, H2AZ1, TBC1D13, CBFA2T2, GTSE1, TMEM242, FER1L4, RARG, MYOF, IFITM1, ALPK3, ST6GALNAC6, PAX6, MIR135B, GRIK2, TUBA1C, F2RL1, TFCP2L1, CPE, C2CD4B, KCNJ16, ZFP36L1, SEMA4B,
STARD13, MAN2A1, GAN, SMPD3, MAST4, DNAJC25, RDH10, CHAC2, NR4A1, CPSF6, ZFC3H1, TULP1, FEM1B, TMEM64, ZMIZ1, SYT5, ASB17, ZDHHC18, MAGEB16, CBX1, AKAP7, NXN, PIK3R5, ABLIM3, KLF6,
NECTIN4, RBPMS, OVOL1, IKZF4, PAFAH1B1, DIAPH3, MAP4K3, TTBK1, IL25, DLGAP4, PTPRF, TPRA1, CLMB, ACVR1B, TOMM20, TCOF1, MAD2L1, TET2, WSCD1, LAMC2, MYLIP, SHROOM3, NATD1, RPLP0, DNAH5,
IRAG1, TEAD4, EXD1, STK32C, TMBIM1, HSCB, SRP54, TMEM208, PCNX2, NFKB2, TULP2, HDAC3, ZBTB43, TMSB10, NODAL, HSPB1, TNF, TMEM39A, BMP7, CHST7, CDC123, CDKN2AIP, THUMPD3, DLG3, SELENOK,
SOCS3, HABP2, TRAF1, CD9, GOLGA4, GPR85, ACSS2, NSD3, FRMD8, PDK1, TNK2, GAB1, SIGLEC1, INA, CNOT2, DAPK2, SNURF, SPRED2, NEU1, GLOD5, AK7, LY86, SPIN1, MTA3, C8orf34,
NPEPPS, NOTCH3, MYH13, SNORA75, MC1R, MIMS1, DDIT4, NONO, SLC12A7, SUSD6, FABP3, SERTAD1, BBS5, HIC2, SLC30A2, ATL2, KLF2, PPP2R5D, SVIL, AUTS2, NFATC3, FOXN2, LRRC36, GPRC5A, PDCD7,
DYNLT1, ZBTB1, HUS1B, PRAG1, RBBP7, INPP4B, SERPINA3, GPX8, FRMPD1, HES1, ACTRT3, MYO18A, DCTD, BDNF, GNAT3, SLC38A2, DNAH2, CCDC69, TOE1, FGFR4, ADGRA3, MKRN1, NCOA3, MARK4, CCNQP1,
TRIM2, YPEL2, POFUT2, SCAF4, MBIP, FAM117A, RPTOR, TUBB2B, ABHD17B, GABPB2, ZBTB8B, ZNF281, DNASE1, ODAPH, ASB4, DNAI7, INTU, FUBP3, XPNPEP1, TMEM177, COL8A1, TCTA, MIR365B, SLC35G1, GPR4,
EXOC6, HHLA1, NCOA2, CPSF4L, ROCK2, CDKN1B, DDR1, TAGLN2, ATP6AP2, NAV2, FGFR2, DIO3OS, RBM25, PEX13, GRAMD2A, SMARCAD1, SDCBP2, BCAR3, JUN, ATF7IP2, CCDC160, SHANK3, BHLHA15, FCHSD2, COX10,
IRX2, PLRG1, LARP4B, VSTM2L, EN1, SLC26A5, DHX37, RFXAP, GNPNAT1, KCNJ12, MTCL1, ANXA2, CHIC2, RBP7, CCDC141, PNP, LMCD1, HARBI1, HHIPL1, ABCA4, SGMS1, ARRDC1, C10orf90, TACC2, WASF2,
ETFRF1, MIR582, NCF2, TENM4, B4GALT1, RPS6KA5, ZFHX3, GSTM1, P2RY6, FGD1, ALDH1A2, ATP11C, TJP1, ADAM19, MED14, ASXL1, ATP1B1, PAX5, ACTB, RNF216, CASTOR2, RAB3C, TSPAN14, UBXN10, GLRX3,
ARHGAP32, NKX6-1, PELO, PPP2R2A, ACKR1, KCNS3, RIPK2, PGLYRP1, B4GALNT3, LONRF2, NCOR1, ZBTB12, GNAI2, POLR3G, TFAP2A, HAAO, PCIF1, DPYS, SACK1B, SNX16, PEG10, ELN, SPP1, DEMA1, CTSD,
FBXO15, CENPV, SALL4, GDAP1L1, SRRM3, PSEN2, TRAPPC3, RBFOX1, PPHLN1, VSIG10, LAMB1, ADGRL3, CEMIP2, TRIM62, HAS2-AS1, RTL5, KNOP1, RCC2, GRHL3, YWHAQ, THOC7, TBCA, C5orf15, EOMES, PCYT1B,
MKLN1, ZBTB7C, ZNF704, ASNS, S100A14, CHD7, UBE2G2, FMR1NB, KLF7, SYT3, TRIB2, GGT6, ETAA1, SREBF2, PTP4A2, MUC1, DSP, SIRAL2, ABCC12, TLE4, PCBP1, BTRC, CDS2, LRRC28, TMEM245,
KCNT2, AGPAT3, JAK3, PMFBP1, KIF11, RARA, BMS1, TJP2, NRP2, CXCR3, PIGY, SLAIN2, TTLL11, PSMA8, NT5E, ITPKC, KDM3A, INF2, NCALD, TRIM25, C11orf68, CHRM4, RNASEH2A, CTLA4, MIR296,
RIN3, VPS37D, LRPPRC, LAMA1, TCP11, SLC1A5, PRKN, NYX, NEDD4L, UBE2O, FAM111A, ZNRF4, ELAPOR1, SETDB1, RAI14, IER2, HK2, GNG7, TRIM6, LCTL, ATP2B4, ACKR3, EBF4, ITPKB, LGI1,
SLC25A17, MACROD1, AIFM1, LMX1B, UTF1, EHMT2, INCA1, PCBP3, PLCG2, BCOR, ANGPTL1, SEMA5B, RPL38, GCOM1, MED12L, CCDC59, SH3PXD2A, CCNJL, TJAP1, NMU, CDCA7L, ZNF536, BRD2, SEMA3D, SNX24,
IGFBP2, CDS1, CCDC54, SPMIP3, E4F1, WIF1, SULF2, CKAP4, GFPT2, FOXD3, EIF4A3, PCDH10, CACNA2D1, PGPEP1, ZBTB21, TBC1D1, KIT, PPP1CC, PPARD, CIC, ERICH1, ATP8A2, GINS2, FAT1, INSIG2,
APOLD1, ZNF608, PDGFA, UBE2D2, MEG3, DDX52, H2AX, SRC, TRERF1, BMP4, RP2, IL6R, PMAIP1, GPC3, PCBD1, FOXA2, S1PR1, SARAF, PODXL, GGTA1P, PCYOX1L, NFKBIB, PPP1R21, ATP6V1C1, AJAP1,
KHDRBS1, ADORA1, JARID2, NPR1, BLOC1S3, IREB2, SNX10, SPOCK1, TMEM181, JAZF1, DACT1, NIBAN2, RAX, TIFAB, TOM1, FLI1, LTA4H, TLE3, TSC22D1, PHLDA1, CASQ1, ST8SIA2, SLC6A6, SLC28A3, KLF13,
TIGAR, ZNF239, TMEM132C, LDLRAP1, RAB3GAP1, KCMF1, BTD, TMEM260, TMCO6, PLEKHF2, TMEM163, GPRC5B, GNA13, MAX, PIM3, DCBLD1, RND2, VAC14, CBX3, ODAD4, ENGASE, FBXO44, EPHA2, WAPL, NPM1,
MICAL1, PLET1, COPS8, PRRX1, LEMD1, IRF2BPL, NUDT4, ENO1, CAPN3, STMN1, ERAP1, N4BP3, EYA3, CXorf65, PAFAH1B3, FREM2, RUFY4, PCMT1, ARL14EPL, MVB12B, CTIF, SCGB1C1, RBBP8, CALM1, SMAGP,
TOP2B, NT5M, RAB3GAP2, TNS3, LRRC2, TCF7L2, TPD52, CRTAC1, FGFR1, NTN4, C1orf174, KLF4, CDH10, NOCT, PRR7, FAM43A, REEP1, HKDC1, PHB1, GFOD1, TPRG1, EIPR1, C18orf54, PNRC2, MPND,
MGAT5, OXR1, PHC3, AACS, MZT1, USO1, CCND1, SFI1, TXN2, PLEKHA5, CEP68, MAPK1IP1L, SSR2, KATNBL1, CACNG6, GPBP1, FANK1, CPNE5, PDPN, IP6K2, ZMAT4, SOX1, RIF1, COL13A1, OLFML2A,
SFRP2, SOX9, CSRP1, SIRPA, PAX1, TRA2B, ETNK1, KRT14, LBR, FERMT2, CYB5B, CDC42EP3, SMIM14, DCSTAMP, PPP1R9B, DAPP1, AP4S1, CASZ1, PITPNC1, RAPGEF1, ALPL, TMEM200A, PSMD12, ELF4, MTNR1A,
CYLD, PLPP3, FLYWCH2, DACT2, CDK6, KCND2, REL, SLC18B1, KIF9, TMEM87B, DNAH17, FOXI3, DCTN6, BLNK, C16orf78, UST, CALM2, GOT2, DHX40, BTN2A2, LHFPL7, CCNYL1, RFNG, PURA, NFXL1,
SNORD12, MAGI1, ARRB1, SCD5, SOX2, TRIM44, SBSN, LATS2, PSORS1C2, SHF, TNNI1, GNAS-AS1, PLCD3, DIP2C, GLUL, SMIM12, FIS1, NCOA7, MTMR3, MEGF11, TMEM212, DEPDC1B, SPARCL1, INTS7, CEP15,
FOXK1, IPO5, UBXN11, GTF2IRD1, PTEN, RPL39L, GPR158, HLTF, ATP5PO, MYCN, FOXP1, ZXDC, AASDHPPT, ARHGAP33, TIMM22, UCK2, ZP3, CAPN7, STX11, FAAH, KLHL21, KAZN, STN1, CMAS, KCNG4,
AKR1D1, NKX6-2, BCAM, USP1, EIF3K, NKIRAS2, KIF5B, TMPRSS5, NDUFA8, OTX2-AS1, DNAH8, DHRS7, HNRNPR, RARRES1, SEMA4D, MCTP2, RAD54B, ARHGAP8, SLC5A1, IFNAR1, BICC1, TLE2, OPA3, CAPZA1, LIF,
FGF6, TSACC, TNFAIP2, DHX58, EVX1, ZNF518B, BCAS1, PTCH1, FRS3, UBA1, UPK3BL1, STK10, MACF1, EED, LRGUK, MIDN, NHSL1, MBP, CAMKMT, TSPAN33, GALC, RPS4X, LIMCH1, SORBS1, POMP,
HERC1, USP9X, C6orf15, SLC20A2, SOST, PRR5L, ZCCHC10, GPR142, YBX1, UNC5B, NOS1, LYG1, B4GALT5, HOMEZ, MIR10A, LRATD1, CDK15, SUFU, JUP, TMED10, PARVG, TULP3, SDK1, IRF8, CCDC138,
RPL14, SPRY2, MEIS2, PTGS1, METTL16, RAMP2, ARL15, CCDC171, LY6G6E, LYPD6B, SLC4A3, FLJ22184, HMGCR, BANP, PDGFRB, TMEM120B, TCEA3, TSPO2, CRISP1, GALNT2, WWC2, HAS3, DNAJC18, ID4, ATP5MC1,
CHD6, GLIS3, ZNF569, NR5A2, LOXL4, PLAUR, AP3S2, PHF12, ANKRD50, LCOR, ABHD2, TMEM45B, VPS41, GLI2, EBF1, PARVB, RAN, INHBB, ELK1, MYB, NEUROG3, PAQR5, YJU2B, KCNK16, SPRY4,
MIF, NSD2, ELFN1, GDI2, BST1, REEP3, EARS2, DGKG, SLC26A9, ANKS4B
